PMC6928850 F1
Homo sapiens, Enrichr library PFOCR Pathways 2023

Study: PMC6928850
Set type: genes read from a pathway figure of a published paper
Resource: https://pfocr.wikipathways.org/

Genes (28):
IGF1R, AMH, AR, SOX3, FST, SOX9, WNT4, SOX13, STAR, INSR, SF1, AMHR2, SRY, TCF21, C2, EMX2, DHCR7, WT1, FGF9, GATA4, POR, SOX8, SIX1, DMRT1, SIX4,
LHX9, FOXL2, INSRR
